microRNA set: ALDH1L1
Species: Homo sapiens
Database: miEAA, NPInter mature

microRNAs (5):
hsa-miR-143-3p hsa-miR-223-3p hsa-miR-34b-3p hsa-miR-92a-2-5p hsa-miR-940
